# hsa-miR-921

Organism: Homo sapiens
Source: Harmonizome dataset TargetScan Predicted Conserved microRNA Targets
Set type: microRNA
Association: target gene-microRNA associations predicted using conserved miRNA seed sequences
Measurement: association by computational motif search

microRNA 921. microRNAs (miRNAs) are short (20-24 nt) non-coding RNAs that are involved in post-transcriptional regulation of gene expression in multicellular organisms by affecting both the stability and translation of mRNAs. miRNAs are transcribed by RNA polymerase II as part of capped and polyadenylated primary transcripts (pri-miRNAs) that can be either protein-coding or non-coding. The primary transcript is cleaved by the Drosha ribonuclease III enzyme to produce an approximately 70-nt stem-loop precursor miRNA (pre-miRNA), which is further cleaved by the cytoplasmic Dicer ribonuclease to generate the mature miRNA and antisense miRNA star (miRNA*) products. The mature miRNA is incorporated into a RNA-induced silencing complex (RISC), which recognizes target mRNAs through imperfect base pairing with the miRNA and most commonly results in translational inhibition or destabilization of the target mRNA. The RefSeq represents the predicted microRNA stem-loop. [provided by RefSeq, Sep 2009] (NCBI Entrez Gene Database, 100126349)

Genes (151):
ZBTB18, SPRTN, PCSK1, KDM7A, TSHZ2, KANSL1, KITLG, EPB41L5, PGM3, SRPK1, HSF2, DMAC2L, FAM219A, LMO3, ADAT1, KMT2C, CCDC88A, NIPA2, PTGER4, CLEC16A, TPP1, FRAS1, MOSMO, ERRFI1, RBFOX2,
IER5L, GORASP2, SELENOT, GRIA3, UBE2N, FOXO1, DNAJA1, HIPK1, NCBP3, RALGPS1, KCTD5, ZNHIT6, CTNNA3, MEIS2, EPHA7, RBMS1, ITGA4, MEGF9, GPR137C, ARHGEF12, SMARCA5, IGDCC4, ACBD4, MBTD1, CADM1,
RBMS2, PARD6B, FOXN3, FGF2, LHFPL3, MYH11, RNF44, FLT3, TXLNG, STAG3L4, NUP43, PBX1, SLC1A2, APBB1, MAP2K4, PURB, RNF185, LRRC8D, APBA2, ZFAND3, TMEM121B, THSD7A, ZNF644, FBRS, TRMT10B,
TEAD1, SLITRK3, FHL5, VPS37C, KCNA7, SH3GLB1, PAM, CDH17, HS3ST3B1, TMEM260, SPAG9, ROBO2, CSRP1, SAR1B, TBC1D12, GJB3, GSTM3, PFKFB2, FOXG1, PRKCQ, GRIA4, FAM168B, PTPN11, MAP3K2, GPCPD1,
LAMTOR3, TTYH3, LSAMP, RERE, CNOT6L, OLA1, ROBO1, HCFC2, PKN2, BCL2L11, NUFIP2, DIP2C, ATP1B2, RNF144A, VMA21, NFAT5, APPBP2, CCNT2, ZNF689, CACNA2D2, SMAD2, CAPRIN1, YIPF5, GREM1, DCTN5,
NOL4L, FNDC3A, PALM2AKAP2, PPP1CB, GDNF, CAMSAP1, SBSPON, SCAI, MYOCD, DRP2, USP7, SLCO3A1, XPO4, EBF1, ZMAT3, HNRNPA3, GLUL, ANKH, DDHD1, NR3C1, BTRC, FAT3, TMOD2, HUNK, VANGL2,
INO80D

Link: http://www.targetscan.org/cgi-bin/targetscan/vert_70/targetscan.cgi?mirg=hsa-miR-921
